microRNA set: Seh1-associated complex (GO:0035859)
Species: Homo sapiens
Database: miEAA, GO Annotations indirect mature

microRNAs (47):
- hsa-miR-210-3p
- hsa-miR-6833-3p
- hsa-miR-4482-3p
- hsa-miR-138-2-3p
- hsa-miR-7159-3p
- hsa-miR-6876-5p
- hsa-miR-3613-3p
- hsa-miR-4533
- hsa-miR-765
- hsa-miR-3671
- hsa-miR-590-3p
- hsa-miR-548e-5p
- hsa-miR-1266-5p
- hsa-miR-130b-5p
- hsa-miR-6089
- hsa-miR-4422
- hsa-miR-6809-3p
- hsa-miR-6892-5p
- hsa-miR-766-5p
- hsa-miR-8067
- hsa-miR-6817-3p
- hsa-miR-335-3p
- hsa-miR-6508-5p
- hsa-miR-4707-3p
- hsa-miR-4775
- hsa-miR-6873-3p
- hsa-miR-16-5p
- hsa-miR-4668-5p
- hsa-miR-17-3p
- hsa-miR-6847-5p
- hsa-miR-4735-5p
- hsa-miR-7110-3p
- hsa-miR-4475
- hsa-miR-4768-5p
- hsa-miR-4487
- hsa-miR-3646
- hsa-miR-4753-3p
- hsa-miR-4258
- hsa-miR-3664-3p
- hsa-miR-335-5p
- hsa-miR-4518
- hsa-miR-6872-3p
- hsa-miR-5680
- hsa-miR-1305
- hsa-miR-4476
- hsa-miR-6789-3p
- hsa-miR-607
